Organism: Mus musculus
Source: Gene Ontology annotations
Aspect: cellular component
Evidence codes: IEA electronic annotation; TAS traceable author statement

Genes annotated directly (1):
- Col23a1: part of, TAS PMID:21421911; IEA

GO term: collagen type XXIII trimer
A collagen homotrimer of alpha1(XXIII) chains; type XXIII collagen triple helices span the plasma membrane.
Identifier: GO:1990322
Parent terms: is a transmembrane collagen trimer
